Organism: Homo sapiens
Source: ChEA3, Enrichr query co-occurrence library
Content: the 300 genes that most often appear with the factor in gene lists submitted for enrichment analysis

Co-occurring genes (295):
ALPP, AIRE, PDE4C, NUBPL, ZNF786, HACD4, EGR1, LILRB1, HSPB1, USP49, HAUS2, BLZF1, ZNF223, PRXL2A, SSTR2, ITM2C, CDAN1, BHLHE40, ZNF486, IL18, NLRP8, IL10, NCOA3, LEP, ZNF652,
CREB1, HSD17B7P2, HID1, FOS, DAPP1, ZNF430, PNPT1, ERAP2, LMOD3, AHR, BCL6, N4BP2, SRRM2, TNFSF14, CMKLR2, SLC4A4, LILRB3, MYC, TMEM106A, MCMDC2, KCNH6, PCDHB9, PLA2G2D, EIF2AK4, SLC25A51,
CFAP74, OCIAD1, RHBDL2, DTWD2, EVI5, HMG20B, DUSP19, TINAGL1, MBD4, SLC5A8, XTBD1, STRIP2, ORC6, HYPK, INIP, XBP1P1, GJD3, EID2B, CSF2RA, MAGT1, CEBPD, SLC44A4, PLIN5, WDR74, LRRFIP1,
FKBP14, PIAS4, DDX51, SLC1A5, BIRC3, ZNF69, FKTN, LYPD3, CHRNA5, JUND, DPYSL2, IRF1, PPA2, SNAPC1, CCBE1, ZNF14, NR5A1, GNPDA1, MRTFA, SHCBP1, CD68, CCDC9B, LRIG1, TXNIP, DDOST,
CSTB, ZNF682, EEF2, MELTF, EOMES, SLC16A12, DCLRE1C, MATK, TMEM17, TCF7L2, HNRNPU, FMC1, KHSRP, IL17RD, DUSP12, TDRD1, NEURL1, SLC2A1, ITIH5, YRDC, IER3, MCM8, TACSTD2, OSER1, ZNF549,
PTGS2, ZNF394, H1-2, RPL7L1, PLPPR3, EFNA2, CACNA1A, MLF2, CFD, LGALSL, RXRA, FLNB, AKR1D1, SHROOM4, JUNB, GBP2, CRCP, TCAF2, ACTG1, TMEM267, PRKCSH, MIGA1, ARID5B, ATCAY, DOP1B,
GDF15, PKM, KCNH4, STAT2, OXR1, SLC25A23, GALNT3, ECHDC2, TCAF1, ADGRG1, JUP, ULK1, TUBB2A, MKNK2, CCDC125, KLF4, SULT1A1, CRYAB, DDIT4, CLCN7, PDCD4, GSDMB, DDR2, TUBA4A, SEMA3E,
ADM, IRF7, SGK1, ZFR2, BRD2, SDHAP1, NR4A2, CRX, MT1X, METTL21A, EPRS1, XRCC2, PKN1, PALM, UHRF1, CTDSP2, PTP4A3, SRRT, MRPS12, SMIM29, DHRS3, DLEC1, ABLIM1, FAM153B, AHNAK,
GADD45B, PRNP, EXO5, PXDN, CD7, HBP1, TM7SF2, CEP19, TRAF3, DENR, ABCB1, SEMA6B, FTH1, PIEZO1, RGS2, ENO1, CITED2, DLX3, ZBTB20, KLF9, MYO3B, MAFB, ACTB, GSX1, FOSB,
KLF2, PDXK, PIP4K2B, PTGR2, DDX17, ANKRD30B, HOOK2, CEBPA, PHOX2A, MMP25, AURKB, NR1D1, MFSD11, SMCR5, TNFSF10, RBM47, FOXO4, MRPS7, FOXC1, ZNF160, IFI6, CTSB, SLC38A1, SOX4, NFIL3,
FEM1C, CYP1B1, FAAP100, PCDHB19P, CDKN1A, S100A6, MLPH, CEBPB, GPT2, OGT, ID2, MTSS1, SLC15A3, LRRC37BP1, STIP1, EEF1A2, CATSPER2, KLC3, HOOK3, HMGB2, TOB1, F2R, HMGA1, CADPS, FUT6,
ISG20, MEF2D, PPP1R15A, LMNA, ZFP36, BCL11A, ALDOC, CCL5, GRN, FADS1, OTX2, RASAL3, HSPA1A, YPEL5, SMIM14, FCAR, ELF3, STMN3, RASD1, COLEC11

Transcription factor: RAX2 (retina and anterior neural fold homeobox 2)
